Organism: Homo sapiens
Source: Enrichr library ARCHS4 TFs Coexp
Set type: genes whose expression correlates most with the named gene across public RNA-seq samples
Resource: http://amp.pharm.mssm.edu/archs4

Genes (299):
AAK1, ABCC9, ABL2, AC009299.5, AC010970.2, ADAMTSL3, ADAP1, ADCY5, AGAP1, AGO3, AHNAK2, AL589743.1, ANK3, ANKLE2, ANKRD30BL, ANO3, APBA1, ARFRP1, ARHGAP32, ARHGAP35, ARHGEF10L, ARHGEF12, ARIH1, ARNT2, ASCL2,
ASH1L, ATAD3C, ATP4A, ATP4B, ATP9A, ATP9B, BBS5, BICDL2, BIRC6, BLOC1S6, BLTP1, BMP6, BMPR2, C11orf96, C15orf40, C4orf50, C6orf58, CACNA1C, CACNA1E, CAPN15, CBLIF, CD47, CDC42BPB, CDH5, CDK13,
CDKL5, CDR1, CELF4, CEP170B, CFAP54, CFLAR, CICP14, CIT, CLIP1, COL9A3, CSMD1, DGKH, DGKI, DISP2, DOCK4, DOCK6, DOCK7, DOCK9, DRD1, DST, DYNC1H1, EGR3, ELOA3P, EPN1, EPPK1,
ERC1, FAM227A, FAM241A, FARP1, FAT3, FAT4, FBRSL1, FEZF2, FGFRL1, FLNB, FOXF2, FOXK1, FRK, FSIP2, FTO, GAL3ST2, GAP43, GASK1B, GAST, GKN1, GKN2, GNAL, GOLGA3, GPR88, GRIN2B,
GSG1L, GUCY1A2, HECTD4, HECW2, HERC1, HERC2, HHIP, HIPK2, HLA-DQA1, HLA-V, HNRNPA1P54, HOOK3, HS3ST4, HSPG2, HTR1B, HUWE1, INTS1, IRGQ, IRS2, ITPR3, JAG2, KCNA4, KIAA1328, KIAA1671, KIF1B,
KLF15, KLHDC4, KMT2C, KMT2D, LIPF, LMTK2, LONRF2, LPP, LRP1, MACF1, MAPKAPK5, MARCKSL1P1, MAVS, MCF2L, MEGF6, MEGF8, MEIS2, METTL21A, MEX3D, MICAL3, MORC4, MPRIP, MPV17L, MROH1, MRTFB,
MTCL2, MTRNR2L1, MTRNR2L6, MUC6, MYH11, MYH14, MYO9A, NAV3, NCAM1, NCOR2, NEDD4, NETO1, NFASC, NFAT5, NOTCH2, NOVA2, NPM1P40, NR3C2, NRSN1, NSG1, NTRK3, NUMA1, PATJ, PBX1, PCLO,
PCNX3, PCSK7, PDE10A, PDE1B, PDIA2, PDXK, PDZD2, PEAK1, PEX26, PGA3, PGA4, PGA5, PGC, PHLDB1, PIEZO1, PKD1, PKD1P1, PKNOX2, PLCG2, PLEC, PLEKHG5, PLEKHM1P1, PLLP, PLXNA1, PLXNA2,
PLXNA3, PLXNB1, POLR2J3, POMK, PPARA, PPEF2, PRR12, PRRC2B, PSD3, PTK6, PTPRM, RAI1, RAPGEF5, RASEF, RCN1P2, REPS2, REV3L, RHOB, RIMBP3C, ROBO4, RP11-1212A22.1, RP11-192H23.4, RP11-216M21.1, RP11-274B21.12, RP11-331F4.4,
RP11-603B24.2, RP11-958N24.1, RPS6KA5, RPTOR, RREB1, RSL24D1P1, RTEL1-TNFRSF6B, RYR2, RYR3, SACK1H, SCRIB, SFT2D2, SHANK3, SHB, SHISA9, SHROOM4, SIAE, SIK2, SIPA1L3, SKOR2, SLC26A1, SLC35E3, SLC38A9, SLC52A2, SLC9A7,
SMG1, SMG1P1, SNX18P12, SORBS1, SP8, SPG7, SPIRE2, SPTAN1, SPTBN1, SPTBN2, SRCIN1, STMN2, SULT1B1, SYNDIG1L, SYNE1, SZT2, TANC1, TANC2, TAOK1, TCF20, TFF2, TJP1, TMSB10, TNRC18, TNXB,
TRIM56, TRIO, TRRAP, UBR4, UNC80, URB1, VPS13D, VWF, VWFP1, WDFY3, WDPCP, WDR90, WIPF2, WNK2, ZC3H11D, ZFHX4, ZNF26, ZNF264, ZNF316, ZNF354B, ZNF445, ZNF485, ZNF587, ZZEF1

Gene set: ZFHX3 human tf ARCHS4 coexpression
